Pathway: 5-Oxoprolinase Deficiency
Species: Rattus norvegicus
Database: PathWhiz, Enrichment Map gene sets
Identifier: PW000476
Note: members projected from human orthologs

Genes (11):
- Anpep (alanyl aminopeptidase, membrane)
- Casp7 (caspase 7)
- Gclc (glutamate-cysteine ligase, catalytic subunit)
- Gclm (glutamate cysteine ligase, modifier subunit)
- Ggct (gamma-glutamyl cyclotransferase)
- Ggt6 (gamma-glutamyl transferase 6)
- Gpx1 (glutathione peroxidase 1)
- Gsr (glutathione-disulfide reductase)
- Gss (glutathione synthetase)
- Gsto2 (glutathione S-transferase omega 2)
- Oplah (5-oxoprolinase (ATP-hydrolysing))
